Organism: Homo sapiens
Source: Gene Ontology annotations
Aspect: molecular function
Evidence codes: IBA biological aspect of ancestor; IDA direct assay; IEA electronic annotation; IMP mutant phenotype; NAS non-traceable author statement; TAS traceable author statement

Genes annotated directly (17):
- CLEC4A (C-type lectin domain family 4 member A): enables, IDA PMID:27015765
- LMAN2L (lectin, mannose binding 2 like): enables, TAS PMID:12609988; IBA
- MBL2 (mannose binding lectin 2): enables, NAS PMID:11549596; IDA PMID:23544079; TAS PMID:2477488; IDA PMID:6643429
- CLEC4G (C-type lectin domain family 4 member G): enables, IDA PMID:14711836
- CLEC4D (C-type lectin domain family 4 member D): enables, IDA PMID:23911656
- LMAN1 (lectin, mannose binding 1): enables, TAS PMID:7876089; IBA
- COLEC11 (collectin subfamily member 11): enables, IDA PMID:20956340; IDA PMID:25912189; IEA
- CLEC6A (C-type lectin domain containing 6A): enables, IDA PMID:23911656; IDA PMID:28652405
- CD209 (CD209 molecule): enables, TAS PMID:1518869; IBA
- ACR (acrosin): enables, IDA PMID:15950652
- CLN5 (CLN5 lysosomal BMP synthase): enables, IDA PMID:16399764
- CLEC17A (C-type lectin domain containing 17A): enables, IDA PMID:19419970; IBA
- MRC1 (mannose receptor C-type 1): enables, TAS PMID:2373685; IEA
- LMAN2 (lectin, mannose binding 2): enables, IMP PMID:20477988; IBA
- COLEC10 (collectin subfamily member 10): enables, TAS PMID:10224141; IEA
- CD207 (CD207 molecule): enables, TAS PMID:10661407
- IGF2R (insulin like growth factor 2 receptor): enables, IEA

Genes annotated directly: enables, IBA (5):
- CLEC4M (C-type lectin domain family 4 member M)
- LMAN1L (lectin, mannose binding 1 like)
- CLEC10A (C-type lectin domain containing 10A)
- ASGR2 (asialoglycoprotein receptor 2)
- ASGR1 (asialoglycoprotein receptor 1)

GO term: D-mannose binding
Binding to mannose, a monosaccharide hexose, stereoisomeric with glucose, that occurs naturally only in polymerized forms called mannans.
Identifier: GO:0005537
Parent terms: is a monosaccharide binding
